NAC101 (AT5G62380) (part 4 of 4)
Arabidopsis thaliana, AGRIS AtRegNet

DAP-seq targets, PMID 27203113, continued:
AT2G19210, UGT85A7, ATPC1, AT5G53590, AT3G15490, AT5G28880, AT5G23535, AT1G52910, AT1G35740, AT5G26670, AT1G31490, AT4G33150, DA1, AT3G52350, AT5G05180, RLP55, AT5G18310, AT2G25480, AT3G18535, AT3G05858, AT5G19970, AT1G04680, AT4G00780, UPI, RBL,
AT5G19580, AT2G41890, AT5G19170, PAP6, AT5G52680, AGL55, UGT73B5, GGH3, AT1G31935, AT5G25850, SARK, AT4G13490, AT5G23340, AT5G38096, AT4G16855, cPT8, WUS, AT4G19570, AT1G52370, AT3G51265, AT5G27889, AT3G19540, SDG40, AT3G15040, CYP704A1,
AT1G50070, AT1G35465, AT1G31050, ILR1, AT1G20925, AT3G62070, AT4G06697, AT2G05600, AT4G22250, AT4G29260, PLDEPSILON, AT3G21210, AT5G56975, PUM22, DOF2, NAC052, AT5G56830, TBL43, AT2G07530, AT1G32190, AT3G55670, BCDH BETA1, NIC1, AT5G24879, AT5G37442,
AT1G49050, AT1G70750, AT5G50150, LAC16, PUP9, ARAC5, CRK12, TRM28, AT3G31935, GPAT8, RLP6, WAK3, AT2G27410, AT1G77095, TRM24, EMB2771, AT4G08330, AT5G36223, AT4G10070, AT1G08910, SNL1, IRX9, AT4G06700, AT1G69572, AT4G36610,
AT1G28190, PUM7, GLN1;4, AT3G61390, AT5G66950, ERF3, AT2G39000, AT1G23205, AT5G47460, AT1G22350, AT1G33020, AT1G31093, AT3G32040, MKK8, GEX2, SOBIR1, AT5G45440, AT3G44980, AT1G47350, AT5G28050, AT5G23970, AT3G09950, BGLU9, AT4G19110, AT5G34841,
MT1C, ALDH10A8, NHX1, AT1G71000, AT1G61095, AT2G43180, AT1G61105, HMT-1, AT2G05830, AT1G42610, AT3G03880, AT1G78040, ATCHX13, AT1G43781, AT2G47740, AT4G18110, AT1G67035, AT3G55240, AT4G12380, AT1G75090, OPT7, PRA1.B3, AT3G23360, SmD3, AT4G36430,
MBF1A, AT3G48209, AT2G41451, PI, AT1G58170, eIF6B, EHD2, AT3G56060, SYN3, AT2G28460, AT3G49051, GRP2B, UBQ12, scpl18, AT5G61050, LHCB2.1, CYP76C4, CYP71B4, PGSIP3, AT1G64035, AT1G19835, AT1G13230, AT3G30831, RLP43, AT1G43785,
HB-7, AT3G30280, AT5G43120, AT1G32920, AT4G32785, NAC057, AT2G01870, AT5G37230, BSK1, PNG1, TGG1, PR1, NAC085, AT3G26511, TPS1, AT4G31310, COR413-PM1, AT3G42714, AT1G76240, AT3G25490, AT2G28770, ATE2F2, AT1G62950, ETG1, GT72B1,
AT1G28685, SUS1, MTK, GH9B1, AT1G79470, AT3G19410, RABA2D, AT1G25240, AT3G25640, RBP45A, AT5G15640, CSY5, AT5G46115, AT1G60160, MRPL11, SAUR26, EXPA12, AT4G17470, AT5G33421, OLEO4, HCEF1, 4CL5, AT2G36570, AT5G55010, AT4G11580,
AT1G63300, AT3G13830, AT4G33600, AT2G19540, AT5G58720, UGT84A3, CKL13, AT4G25740, AT2G22795, iqd32, AT4G02100, AT2G17477, AT5G25230, AT3G53980, YKT61, ARCK1, NSH4, AT2G05715, SAL2, AT3G59510, AT2G19740, CYP71B16, MEB2, CYP81D2, DAA1,
AT1G27990, AT3G18050, AT4G01150, AT1G32030, AT2G34340, AT2G20921, UGE3, AT4G06491, EIL2, AT2G40095, SPL10, RS2Z33, AT5G39380, AT4G16490, FAB1, EMS1, PFK6, ABCF4, AT5G53780, PGP1, AT4G18630, GAD5, AT4G30600, CLC2, VIN3,
AT5G60060, NdhT, AT2G36950, AT5G03377, IMS1, AT3G17280, AT5G46600, AT3G55920, AT2G24545, IPK1, AT4G19460, AT4G05497, ALE1, AT4G23364, AT2G30942, AT3G07670, AT1G50280, AT3G45120, PORA, emb2737, AT5G34864, ALATS, AT3G24750, AT1G13920, AT1G38140,
AT1G10980, PAC1, AT1G68350, AT3G53010, LAC11, CLE44, AT5G33441, AT3G14595, AT3G05270, AT1G74220, AT3G61185, MYB78, AT1G62160, CHX6A, LAC7, AT3G05990, AT4G33666, AT1G53430, AT3G19010, AT4G11810, MEE55, AT1G31080, SAUR9, PHT1;4, AT5G25930,
AT3G53630, FMO GS-OX1, AL7, AT5G14090, AT4G04820, AT4G21437, AT1G32890, AT1G29660, SHT, AT3G21570, AT1G48405, RAV2, AT5G01890, AT5G01225, AT3G24250, AT1G18120, GIP2, AT2G07720, AT2G06980, KAC1, AT2G36200, HWI1, AT1G21525, AT2G22050, AT1G43040,
AT1G80380, AT1G70780, AT2G22960, DRP4C, BR6OX1, AT2G27130, AT1G47530, RABH1c, MRLK, PEN2, MYB73, MHK, AT3G10986, AT2G10990, AT1G47340, NIK3, TTA1, EXL7, AT4G05540, AT2G25482, RLP51, AT1G60750, SYTD, AT5G25330, ABCG29,
AT4G03965, AT5G61100, ALMT1, AT5G38960, HSFA3, PCS2, AT5G10660, FP3, AT2G01810, AT5G51260, DBE1, UGT74F2, AT2G36854, TRN2, AT4G01400, AT2G14080, CNGC7, LON1, AT4G10200, PLDP2, AT4G24025, MYB7, AT4G40000, CYP96A2, AT4G30940,
AT1G76630, AT4G30400, PAP13, ACHT4, BRH1, AT1G19200, GUS2, AT2G18820, FRS7, AT4G32050, NHO1, AT3G59640, AT1G10180, AAE1, AT2G04305, AT3G31317, AT3G26782, AT1G06500, AT4G01610, AT5G19030, HVA22J, AT5G64250, ATM1, AT3G53940, DOF6,
MAP65-5, AT3G23370, AT3G44264, LAC17, LCR18, RMA1, AT5G55056, XIH, APK, AT3G56260, XTH21, AT3G53580, GPAT7, AT1G23200, AT1G22430, CYP77A4, AT1G74410, AT5G63690, MYB72, CRK30, OEP16-1, AT5G03020, AT5G47620, AT5G18220, AT1G33930,
AT1G63870, AT3G49930, AT3G20898, PRMT10, AT2G17160, AT3G13680, MEE14, LON2, AT5G59100, AT3G14710, AT5G08390, ARI14, AT1G09410, THO1, AT3G44005, RTNLB3, DIN9, AT5G25320, CYP709B3, p24delta5, AT5G44578, AT5G62340, CRK38, AT5G48560, CCD8,
AT1G47520, BAN, AT5G65250, MIR156h, SDP6, AT4G16200, AT4G05430, AT1G60420, AT4G17370, AT5G32600, IAA18, APRR8, CDR1, AT5G16810, FBP, AT2G09860, PHYE, BASL, ROPGEF1, AT3G05340, AT3G17480, LBD14, emb2386, AT4G32175, GALS2,
AT3G27520, SMB, AT1G49450, U60.2F, AT3G48208, AT4G31398, AT1G04150, UGT74F1, AT1G49560, AT2G27280, scpl29, AT3G24690, AT4G29120, RGTA2, AT5G07760, ATCHR12, AT3G04200, AT2G02190, AT2G20030, HMA2, XIC, UMAMIT2, AOX1C, AT5G66070, AT2G44930,
AT2G12170, AT3G16650, AT4G32680, AT3G12710, GH9A1, AT1G28620, AT3G31395, AT3G04330, AT5G64343, AT2G33000, AT3G24100, CYCD1;1, HAT22, WRKY49, AT2G16660, AT3G48745, SDG4, AT2G04820, AT5G53635, SK6, AT5G29024, ABCI16, AT1G53660, AT4G07516, SK42,
AT3G32031, ENODL16, AT1G14240, AT4G11700, AT3G19085, AT1G07520, TPX1, LIP1, AT1G49260, AT4G06525, AT3G49510, AT3G30839, ERF7, AT1G78070, AT5G01215, RD22, EMF1, AT1G03740, AT5G49780, AT3G23310, AT1G65875, AT1G60240, AT3G57460, AT2G31520, AT2G21390,
AT1G01670, AT2G41610, AGL79, AT3G18670, AT1G45238, AT5G44568, AT4G07770, ATPMEPCRD, BZIP28, AT3G45330, IBH1, AT3G53190, PHE1, AT1G63770, TAR2, AT3G01300, AT3G18282, AT3G32465, DREB19, LBD37, AT3G48235, UMAMIT11, AT1G47610, AT1G03050, AT4G16070,
AT1G53815, AT4G10613, AGO3, ENODL20, AT2G18860, AT5G06470, XTH24, MCM5, AT3G49640, UGP3, NCED5, ADF4, AT4G31115, AT3G24670, AT5G48690, CRK3, DiT1, CYT1, CASP2, AT3G29520, AT3G53640, MSL5, AT3G26050, AT4G16790, AT3G19230,
NTL, AT5G47435, SUC9, LAC8, SPI, STE1, AAE12, AT1G04501, AT5G61190, AT1G63980, C4H, AT1G59453, NUDT3, AT4G17260, HTB2, AT1G06170, AT3G61560, AT1G35200, NAC090, KNU, AT3G05810, AT5G22560, NAC042, AT3G60420, CSLB01,
HSD2, BIN2, PSRP4, AT4G37850, PLT2, ERF8, AT1G20500, D2HGDH, AT5G59130, AT5G52272, AT5G22730, SE, AT1G78820, AT4G01110, VHA-A, AT4G36120, AS1, SCRL13, AT5G44005, ADF11, CYP71A15, AT4G01703, scpl14, PERK7, AT2G15180,
ALA1, AT5G53940, AT5G42490, SPT, KAS III, AT5G13940, AT3G13228, AT5G24040, AT1G15790, AT1G45120, AT5G65910, AT5G39330, AT1G57690, CHX12, AT4G18260, EMB3123, FKBP13, AT1G52450, AT2G28970, AT3G06460, AT2G28200, SUC8, PYL2, PTAC16, E13L3,
ROPGEF11, FBA8, AT2G07130, AT3G46050, AT3G06070, MYB107, AT5G42420, AT1G65160, AT3G28190, AT3G61960, AT4G08640, AT2G45910, AT1G48870, AT1G06330, AT5G35180, NPY3, CLPP4, NQR, AT2G02370, CYP712A2, AT5G13970, AT1G41755, AT2G26610, AT5G06520, AT1G37012,
CESA5, AT3G22920, AT1G56150, AT2G04190, NRT1.6, AT2G28390, AT5G65130, AT2G05740, AT5G07800, ARD4, AT3G18230, VPS2.3, MAPKKK18, GEA6, CRK42, AT1G14090, AT1G71410, AT3G17250, AT4G17900, NF-YB8, RBL1, AT5G26640, AT5G48900, AT2G31670, AT1G48640,
AT5G46490, AT5G57391, AT3G08530, MSRB2, ROPGEF7, AT3G01319, CuAO1, LTPG2, AT4G18650, AT1G67410, AHL18, AT5G45275, AT4G39404, AT3G12730, PSD2, CLE7, MOS14, AT3G42386, AT3G29431, AT1G48980, SKIP1, AT4G04990, KNAT1, AT5G60140, CIL,
AT1G52110, PP2-A13, AT1G26680, HINT3, AT5G16235, ARASP, AT2G22530, AT3G03960, AT3G58290, AT5G05350, AGAL2, AtMYB103, AT4G09987, MIR164c, OXS2, NRAMP2, FUT5, AT1G19230, AT4G11570, AT4G03580, AT1G66250, AT1G62320, RWA1, CAX4, AT4G10596,
CYP708A3, AT1G28327, AT1G34680, SHM1, AT4G26170, POLGAMMA2, AT2G27930, DOT5, AT5G18320, AT4G05170, AT3G23170, AT1G11905, EDA30, AT3G56350, GLP10, AT5G51195, AT1G01180, AAT, NF-YA8, AT1G21520, AT4G33390, AT4G08264, TPPC, AT1G59630, AT1G57550,
AT5G17650, IRX6, AT2G30230, cPT4, AT3G58140, AT4G03816, SBT4.12, BON1, MGP4, AT4G03470, WRKY25, AT2G06890, AT4G00870, RBCS3B, AT3G06310, AT4G11040, AT3G49220, AT2G34280, ARF11, RGS1, AT2G02570, APRR2, POP2, AT5G21940, AT5G07600,
AT2G33300, MYB36, AT2G47090, AT1G43020, STZ, AT2G33420, AT1G04380, AT1G31250, TUB8, AT4G34760, AT5G51470, AT3G49744, AT1G67850, AT1G30700, AT2G41970, UPL6, AT3G47660, SFH3, AT5G47440, AT5G44680, AT1G35242, AGP1, AT2G06910, AT2G21440, MTPA1,
BIP3, TBL2, AT4G30990, AT1G06340, AT5G38390, MIR860, AT1G73340, AT1G03070, AT1G09650, AT2G31345, AT3G42430, DFR, GA2OX2, AT1G17270, AT5G29807, MYB97, ZFN2, AT4G06635, AT2G26750, AT3G29240, AT5G24010, AT1G69110, ELC-Like, LAP3, AT5G45230,
PSKR2, CHX20, AT3G31460, KCS8, AT3G44190, PIMT2, AT2G37670, AT2G26130, AT4G37820, NDB4, RIP2, AT1G10455, AT1G76280, AT4G30230, AT4G22090, AT2G32315, AT1G76230, AT3G06180, RBP1, AT2G38100, CXE12, AT1G36260, AGL97, RLP22, AT4G20000,
FUS3, AT1G03730, AT2G47970, AT3G56930, AT1G11410, AT1G55035, CYP71B5, AT1G18960, NHX2, AT1G79630, AT3G50751, AT1G79390, ARI11, HRS1, AT3G54802, AT1G48670, BT4, AT5G42680, AT3G21215, TPR4, CYP96A8, AT1G51810, AT1G10380, FAF2, LCR29,
AT5G18420, AT1G53070, AT1G70970, RHA2A, GA2OX5, AT1G31772, MIR837, ASN3, AT1G55680, AT4G18580, AT5G55640, AT4G04980, NAC036, NF-YA9, CYP86C3, AT1G48990, AT4G02410, XTH33, NAC014, SWEET11, AT2G42370, CYP78A10, AT4G02030, DPA4, AT5G06010,
AT5G63220, SPL15, AT4G08555, PAP26, MC9, KINESIN-12B, AT5G23180, AT1G68470, AT3G16850, UGT85A1, PLPB, AT4G19820, LOX6, AT1G53760, IBR5, AT1G23450, AT1G65990, SADHU4-1, CPL1, AT4G09090, AT1G05270, HDG4, AT2G26690, AT1G64295, AT4G19440,
AT2G02290, CYP96A11, AT4G19220, AT3G47940, AT3G03500, KNAT4, SYP31, AT2G01900, AT3G49630, AT5G63820, AT5G35370, ERF15, LAS1, GALS1, AT3G30520, AT1G05700, AT2G33090, AT2G13116, AT5G57170, AT1G62970, AT5G38310, BIR6, IRX14, SNRK2-8, AT4G19045,
AT3G13590, AT2G24330, AT1G52347, AT3G55420, AT5G39480, AT1G28640, PP2-B5, PHOS32, AT1G56030, AT1G57580, AT3G15534, AT4G15730, AT5G17380, AT2G13420, AT2G09870, PRA1.A3, AT1G53180, AT5G21100, AT1G33350, AT4G08160, AT4G34560, FTIP1, WOX14, AT3G20300, RHB1A,
SERAT2;2, AT3G03670, TRFL1, AT3G26580, AT5G23413, AT5G26080, AT5G04970, PRK3, CYP71B38, AT1G68875, OPT5, AT3G15610, GXM3, SAC51, AT5G37140, UBP6, IRX1, ARP2, AT4G30770, ESL1, AT1G36730, CIPK7, DUF7, AT1G80320, AT1G50790,
AT2G44380, AT5G28253, AT1G41760, AT5G15480, AT5G06790, bZIP68, AT2G41445, AT2G05730, AGL86, ALE2, MOR1, OFP7, AT3G42220, MAC5C, AT1G24485, AT1G68490, AT3G21080, SDP1-LIKE, AT1G35360, AT3G18180, SPL12, AT5G14470, EMB1865, AT4G00600, ALP,
GPT2, AT2G06260, AT2G20360, AT2G18270, AT5G01090, GH9B18, AT5G64341, XYP2, CYP79C1, AT4G17780, AT4G24780, FUT11, 4CL3, AT2G45220, AT1G11380, UBP22, AT5G22791, AT1G26850, EXO70E1, BBX26, AT5G46610, ATM, AT1G57760, AT5G58120, BAM3,
PDE327, DRM1, AT1G48220, IQD13, AT5G11140, CYCD5;1, AT1G11170, EMB2756, AT1G53610, AT5G39110, AT3G06780, AT3G60380, AT5G37175, GGT3, AT2G34930, AT1G60995, ABCA12, ABCA8, LHCB2.3, AT3G48070, EDA31, PHO1;H1, AT3G18460, AT2G37200, AT2G40230,
ABCG31, AT1G75710, AT4G34770, CAO, WAK2, AT1G21990, AT5G33370, AT3G53235, AT1G74830, HT1, XCP2, ALS3, AT4G22470, AT3G56230, ckl12, LBD38, AT5G15110, AT2G39710, AT5G28237, HDG10, AT2G01600, YSL2, RGP5, AT3G26470, G3Pp3,
FRS3, AT3G33131, AT3G61690, WOX4, AT3G52330, AT3G25410, DAR3, AT2G31390, AT5G22760, AT1G71970, PEX11C, UGT75B1, MCCA, SUC7, VHA-A2, AT4G04090, AT3G59200, RPSAb, YUC1, ABCB21, AT1G72270, PRP40B, NIA1, AT1G20280, AXS2,
AT1G72900, GRP9, AT3G03626, AT1G29630, AT2G06025, AT3G30213, AT1G30016, PUB24, AT2G18140, AT3G29783, SHP1, XERO1, AT1G23130, AT3G51360, SCP2, ILR2, AT1G13470, AT3G30390, AT2G11350, AT4G09950, C2, AT4G26940, COL1, AT5G06570, AKN2,
SUS6, AT2G24080, AT5G13845, AT5G38210, AT4G16920, AT4G34320, EDF3, AT3G58470, AT1G74870, ABCI12, MYB15, AGL77, PKS2, AT1G67645, ROPGEF3, AT4G04690, AT3G22415, AT4G19940, AT1G80940, NAC3, AT4G07795, AT3G19430, AT4G09760, LZF1, AT3G49450,
AT3G23420, AT5G48510, OPT8, IRT1, AT5G48310, AT5G19090, TSBtype2, NLA, ROT3, AT1G70600, DFC, AT3G47920, RHS16, AT4G08053, AT2G18330, AT1G35535, cICDH, BGAL12, AT5G61110, AT2G41945, FUM1, PUP1, AT3G21340, AT2G33370, AT1G70470,
RUG3, FLA1, PSAT, AT1G57720, PELPK2, AT5G63630, ACC1, ACYB-2, AT4G04960, ABCG33, AT2G40925, AT4G15050, AT3G17800, CRK24, AT5G66816, AT1G21738, AT5G49640, AT1G34520, FLA21, HSFA6A, AT3G11810, GlcNAc1pUT2, AT1G48510, AT5G02450, AT1G67000,
ABCC2, FIB2, AT3G06590, AT1G17744, APX6, AT1G36360, GK-1, AT4G33590, AT2G30925, AT3G42330, ABCD2, AT2G17043, EXL2, AT3G27331, AT1G65830, RLM3, AT4G26540, PAL4, TPPF, AT1G34042, GDC1, AT3G12840, CIP4.1, GSTF12, AT2G28920,
AT1G74800, ARLA1B, AT5G64880, AT5G05600, AT2G01790, UBC17, AT4G18340, TT10, AT3G30778, AT4G13445, OFP5, AT3G06142, FHY1, TBL12, AT2G35382, ICU2, AT4G00530, IAA29, AT2G36540, FUT8, CPK31, AT3G04010, TBP1, AT2G02720, AT3G44770,
AT1G27890, AT5G38600, SBTI1.1, AT3G22440, GRXC1, SCRL26, ABCC1, TCP16, AT3G46860, ILL5, AT5G64010, AT1G34100, AT5G22860, AT2G21980, CBL6, AT4G27700, AT3G12420, UMAMIT25, AT5G38393, AT3G01085, AT5G43390, ELF5A-3, AT3G30630, FASS, AT4G02190,
AT1G29740, AT2G24130, ACOS5, AT2G25330, AT4G08056, AT1G22290, AT1G63170, FTA, AT3G51760, IDH1, SEC5B, MEB1, AT5G62780, KEA4, AT1G06923, AT2G02030, AT3G58210, AT3G22133, AT3G47170, RTFL18, YUC3, AT1G26420, RR21, AT1G28720, ALDH2B7,
AT1G66855, AT4G37530, GT2, IGMT4, MAPKKK20, AT1G44382, AT3G22540, CRF6, NAC100, TPPG, AT1G51790, AT1G33670, CYP71B9, AT2G12650, AT4G08872, ARF10, AT2G05635, CYP83B1, AT5G18755, AT2G40200, AT2G16990, AT2G16668, AT4G28780, AT1G69190, AT5G47250,
TBL11, AT1G76600, AT1G75400, TOC64-V, AT5G55050, STP6, AT3G53550, AT2G16420, FMA, AT2G35430, RRS1, AT1G07120, OPT3, AT1G62170, IQD26, EXPA17, AT2G25950, NSP4, AT3G14430, RVE1, CYSB, AT1G23030, AT5G35735, AT3G13800, WAVH1,
AT1G20795, AT5G03330, EXPA1, AT1G61160, AT5G17725, CPK18, AT1G69840, AT3G52561, AT3G49140, AT5G04780, MDO1, AT1G07190, AT2G07150, AT3G28590, AT1G26180, BGLU29, AT2G21560, AT3G20700, AT4G12370, LON3, AT4G05470, APRR4, AT3G20160, DUF2, AT5G21900,
AT4G04260, BGLU31, AT1G29140, AT4G24430, AT1G19968, BAP2, ATUBC2-1, PRA1.G2, AT3G02500, AT2G09956, GSTF7, AT4G22545, AT1G62120, AT3G20655, CAT1, AT5G31314, AT5G54130, PAP14, AT5G33406, AT1G65484, AT5G44375, AT3G20541, NAP1;4, AT3G45220, AT3G28900,
TOC33, AT5G65533, AT5G18190, AT5G20080, AT2G29370, AT1G55550, AT5G13890, AT1G66690, RR17, GBF1, SULTR1;2, SIEL, AT2G28810, AT3G54410, DIS1, MYB98, AT4G12010, SUS4, U3D, AT3G13740, AT5G16590, AT5G62900, MUM2, AT2G17830, AT4G19530,
AT2G25605, AT5G38440, AT2G43610, AT3G43180, CYP71B26, AT2G16010, BZIP25, AT1G79915, CMT3, AT5G03795, AT5G53570, AT1G23052, DRP4D, UGD1, AT3G45560, EC1.4, UGT76C1, AT3G44717, CYP82C2, AT5G11930, ELP, AT1G31760, CYP38, AT5G52480, AT1G77010,
AT3G50180, AT3G47050, AT2G25025, AT1G67590, AT5G51180, AT1G67240, HAOX1, SHB1, AT2G28315, AT3G24070, AT5G49350, DYL1, AT4G07820, AT1G68410, AT3G61028, OZF2, CCR2, AT5G41765, DREB2B, AT3G19400, AT1G72410, AT1G36406, STT3B, AT5G40000, ISU1,
VTE5, AT5G60610, NAC070, AT5G38240, scpl23, MYB39, AT5G25500, AT1G55770, AAK6, AT2G38580, AT2G29040, ERCC1, AT3G03610, TBL25, AT5G19473, AT1G66060, AT1G05510, AT3G05540, MES11, AT4G01895, AT5G11250, AT5G47920, AT3G28420, AT3G23770, UMAMIT41,
AGL6, AT4G23960, AT4G19970, UGT75B2, AT4G31660, AT5G10946, AT3G60410, AT1G54790, AT5G20160, AT4G13620, CHL, AT2G47560, LCV3, AT1G31175, AT3G49190, AT5G33175, AT3G59580, AT1G26990, UBP12, AT4G07740, AT3G48790, SRF3, AT3G53400, AT3G19274, HO4,
SON1, AT3G59340, ORP1A, AT5G14370, AT2G21640, RKD4, AT5G60720, AT2G05350, AT4G30825, AT2G11891, AGO7, ABIL1, AT1G43835, AT3G03440, CXE18, AT2G29220, ARFA1F, AT2G45750, OBP3, CVP2, AT1G69860, PES2, AT1G16950, AT3G55700, AT5G43620,
AT1G24148, MPL1, TPR14, AT1G20740, AT1G43666, AT1G31730, MC5, FRO5, LCR55, AT5G62280, AT2G16592, APC4, AT1G35590, AT1G31960, AT1G14780, AT4G07510, AT5G15022, AT1G17500, AT1G63430, NHX6, DEK1, IRX14-L, AT5G14690, AT5G35140, AT5G01200,
FH3, AT3G23480, ATBFRUCT1, SCPL51, AT1G09160, AT5G54365, CRK31, AT2G04220, AGY1, AT1G12938, HAM1, AT1G68568, CHX9, AT5G42505, AT1G34046, AT2G26680, AT1G57565, AT4G25800, RHS13, ABCG2, AT2G16270, AT5G58880, AT3G56810, PTR4, MIR838,
AT1G01725, AT5G56850, AT4G34780, NAC13, AT1G28120, VLN3, AT1G66450, AT1G11070, AT1G76050, CYP86A4, AT5G36240, AT1G28660, AT4G24860, AT4G04230, AT3G43710, AT4G11845, GATA19, EM1, AT2G01460, BEE2, AT3G09930, AT2G05360, AT4G10490, AT3G30841, AT2G28570,
AT5G49040, FLA12, AT5G51540, AT2G34655, AT5G30207, HAC5, NTMC2T6.2, AT3G58270, AT4G33310, GH9B5, AT3G14170, AT3G03405, MYB108, AT3G17520, AT4G02090, EDD1, MDH, AT4G15630, GLIP6, AT4G38552, CLE10, CFM3A, AT4G35905, PDF1.5, AT1G21528,
AT1G19086, ECS1, APTX, AT4G10390, PHOT1, WIH1, AT5G04810, AT4G08096, AT4G27480, ACS9, BGLU42, AT1G10690, AT5G24680, AT3G01572, AT4G10790, PLL3, AT4G27435, AT3G19620, AT4G15430, UBP17, AT2G18810, AT3G08000, AT1G36770, AT2G30270, WRKY9,
HAP13, AT5G01860, AT5G42957, UMAMIT22, ARGAH1, AT4G36180, AT5G18450, PDF1.2c, AT5G64690, MPK12, UBC26, AT4G06594, CYP86A2, MLO2, MIR173, AT1G29080, AT5G54930, AT4G30662, AT5G28180, AT1G76580, AT5G46560, TPS8, AT2G01034, AT3G11960, AT2G03958,
AT4G21260, CYCP4;3, EMB2729, UBC10, LOX3, AT3G05150, RLT2, AT2G10260, AT1G23560, AT3G25200, AT1G21330, AT4G12617, ABCA4, CAMS1, AT3G51690, AT1G20120, AT3G01322, AT3G09510, AT3G05905, GA2OX4, AT1G11040, AT2G40070, AT1G30795, AT4G39670, APT2,
AT4G08485, pde194, AT1G03440, AT5G11027, AT5G06970, GLP6, AT1G43820, AT2G28090, AT2G33855, SS3, AT3G27090, BCA3, AT3G33124, GATA1, AT2G16019, NRT1.1, MYB40, AT2G16050, VTC5, AT4G11550, AT3G29800, AT2G25780, AT5G54370, AT3G62336, AT2G44360,
NUC-L2, DBP1, AT2G24460, AT3G15518, BPM1, AT2G44430, AT1G29840, SKS6, AT2G05430, GLK2, AT5G41390, AT5G02970, AT2G10450, AT2G34350, WOX12, AT1G30780, AAP2, AT2G35120, CID10, NAC010, AT2G12770, AT4G30030, AT2G31725, UBP18, AT2G38950,
AT3G23300, AT1G12845, AT3G01430, AT2G37470, AT5G49870, AT3G17580, ABCG1, AT3G12900, AT5G36297, AT5G61340, CYP71B13, AT3G62590, AT5G54210, AT1G11803, PBP1, AT2G16300, CRK32, AT5G53775, TAPX, AT2G34315, SRO3, ZW18, scpl44, VAB2, AT1G10160,
AT1G43940, AT5G58750, SUVH7, AT3G58347, AT3G63290, HB-3, ANAC026, AT2G21480, AT5G28145, AT4G13860, TOC159, AT1G72090, AT1G17340, CYP78A6, AT2G15120, UMAMIT23, GER3, AtIPCS3, AT5G54450, AT5G48730, AT2G25409, AT5G56260, UCC2, BRX-LIKE3, AT1G64800,
AT5G16240, AT2G39855, AT3G26250, AT1G76250, AT2G38350, VSR2, GATA16, AT5G16410, AT3G42556, CYP705A12, DGK5, AT4G37660, OCT6, AT1G23510, AT4G08038, AT5G54520, JAL23, AT3G46570, AT4G16030, WNK2, AT1G51670, AT4G06554, DJ1A, AT1G79520, AT3G46930,
AT2G03500, AT5G13880, AT3G57880, ADR1, MIRO3, ABCA5, AT1G23230, CBL7, AT5G33415, FAS1, AT3G43575, AT1G19170, AT2G16520, PRMT6, AT3G07660, AT3G14060, AT3G05450, AT5G15200, AT5G60070, AT1G45063, NEF1, AT1G60640, EMB1080, PIRL4, AT2G36040,
AT1G69523, TBL4, AT2G25200, AT5G56452, AT5G28010, AT2G03913, AT4G03914, AT5G11480, AT5G29060, AT5G54375, AT3G19320, IRX15-L, AT1G12180, NSH5, AT5G47150, AT1G55030, AT5G25280, AT4G30872, PGR7, AT4G09316, AT1G48540, PAP15, CER1, AT1G02540, AT1G65120,
AT1G60380, AT2G06220, 5PTase14, STY2, AT3G05327, AT2G26135, LPP4, AT3G20200, AT3G29078, AT5G40470, GGPS4, AT5G42660, AT2G34890, AT5G21950, AT1G71370, AT1G07280, HAT1, AT1G29720, HEN2, AT5G61180, AT1G63055, AT1G11090, TOP1BETA, AT1G12850, AT3G59260,
AT3G29618, ETP2, AT2G14440, SKIP16, NAC074, AT3G57157, ARG1, AT4G12590, PUB25, AT4G13918, AT3G60470, GA3OX2, AT1G76210, ABCC13, AT3G02650, AT5G16120, AT3G09760, AT3G50651, AT3G05070, AT1G61660, AT1G60330, CIPK26, AT3G45760, HWS, AT4G30020,
AT1G29025, AT1G08040, NCED4, AT1G71980, AT5G05110, AT2G27730, AT4G25770, AT1G78520, CLF, APK2B, AT1G71740, LAS, LSU2, AT2G04760, SHOT1, AT3G47330, AT1G63060, iqd17, AT3G29792, AT3G50290, AT1G18980, AT3G22810, AT3G50910, AT5G29015, WRKY47,
GSA1, AT3G63380, AT2G14640, WPP3, AT3G45525, AT5G33254, AT5G24480, RNS3, AT2G41930, MYB119, AT3G11510, ABCG18, AT5G49130, AT5G15120, AT1G24095, AT5G56690, PUP19, FIM1, UTr7, CKX5, ABIL3, AT3G46070, AT4G10060, AT5G16250, AT3G53490,
JMJ14, AT4G28260, AT2G27900, ALF4, AT3G26742, AT1G75980, AT5G39080, AT5G46440, AT3G48185, AT2G38900, AT1G14200, AT3G45500, COBL2, AT5G55790, CRY2, AT3G49480, RDR2, LCR56, AT4G22820, EDA12, MIR397a, AT2G30600, AT3G22968, AT1G54035, PHB5,
PP2C5, AT2G03750, AT5G63941, AT1G50580, TPR2, AT1G03020, RXF26, PRX52, AT2G10253, PP2A-4, SPS1F, AT3G55940, AT1G49290, IDD2, AT1G59710, AT1G36880, AT5G19165, ERD2, AT3G06880, CYP76C5, AT5G54860, AT4G24130, ECT8, ERF6, AT5G40190,
GUN1, AT1G63350, AT2G43235, AT4G10507, DOT2, MAPKKK7, ARFB1A, AT5G40605, AT5G60090, AT3G49832, PPa3, HSBP, AT2G31050, AT5G49334, AT3G44780, ZAT11, YUC11, AT2G41190, TOM6, AT5G24915, RBL4, AT1G06148, AT5G40720, AT1G67105, AT1G11810,
AT4G04380, AT3G52765, AT5G02480, CAT4, AT5G10695, AT1G11265, RIC4, TGH, AT3G12775, AT4G36460, AT1G54230, BGLU41, AT1G72510, AT1G24320, AT3G57400, AT3G52980, AT4G23580, AT3G10912, AT1G03515, BBX12, AT3G17265, HA8, BRXL4, UBC16, AT2G05030,
CHLI1, AT2G41600, CYP83A1, AT3G43930, AT5G04670, AT1G43610, AT2G42900, AT4G16720, AT1G62981, FBH4, AT1G01320, AT5G60650, AT5G13380, AT5G35736, emb2191, AT5G28900, SRO4, AT3G47670, AT4G14226, ARV2, AT3G45570, HB16, SERAT2;1, AT1G34320, AT1G65200,
PPC4, AT1G03390, AT4G04680, AT1G09935, AT1G69981, AT4G34170, AT3G18720, AT4G14610, AT1G19240, AT2G34835, AT5G36904, CHLM, AT5G22470, AT5G15690, HB31, AT5G38200, EXPA4, AT5G07360, AT1G73130, ROT4, AT1G44478, SK19, DRP4A, U6-26, FRO1,
AT2G19290, AT3G45940, HDG1, AT3G29830, CESA6, AT1G30282, AT5G25550, AT2G34580, TMN6, AT3G32970, LigB, AT2G23710, AT3G06125, ARA4, RRP4, SDH1-2, AT5G03495, AT5G22555, AT5G07980, AT5G44960, ABR1, AT3G20360, AT5G01250, FBD1, AT1G16680,
AT2G01300, ZFP4, ARR9, AT4G01280, BGLU18, AT4G28480, AT4G26310, AT5G62720, AT2G16530, UGT84A4, AT4G08520, AT2G43240, AT4G37553, RTFL15, TUB2, AT3G29075, AT3G10240, AT5G41780, scpl48, AT2G05590, GORK, AT3G29255, AT3G46720, JAL34, MYB68,
AT1G27170, AT1G51160, ANNAT7, AT5G62560
